# situ

Organism: Homo sapiens
Source: Harmonizome dataset GeneRIF Biological Term Annotations
Set type: biological term
Association: gene-biological term associations from literature-supported statements describing functions of genes
Measurement: association by literature curation

Genes (360):
ABCB1 ABCB5 ACAD9 ACKR5 ADAM10 ADH4 ADM AKT1 ALB ALDH1A1 ALK ANKRD1 ANKRD30A APC APOE APP AQP2 AQP3 AR ASCL1 ATOH1 ATP2A3 ATXN3 BAX BID
BIRC2 BIRC5 BLTP2 BRAF BRCA1 BRCA2 CA9 CAMK1D CASP14 CASP3 CASP8 CAV1 CCL21 CCND1 CCND2 CCND3 CD22 CD36 CD40LG CD44 CDH1 CDKN1A CDKN1C CDKN2A CEACAM6
CEBPB CFH CFTR CHEK1 CHIC2 CHRNA4 CLDN4 CLDN7 COCH COL18A1 CREB1 CREBBP CRISP3 CRP CRTC1 CRYGD CSF1R CSK CST6 CTNNA1 CTNNB1 CTNND1 CTSD CUTA CXCL10
CXCR4 CYP17A1 CYP19A1 DCN DDIT3 DEFA1 DEFB103B DEFB106A DENND2B DIABLO DIRAS3 DLD DLGAP2 DLST DMRT1 DUX4L1 EDN1 EGF EGFR EGR1 EIF2AK3 ELN ENTPD3 EPCAM ERBB2
ERBB3 ERBB4 ERG ESCO2 ESR1 ESR2 ETS2 ETV6 EWSR1 EZH2 F10 F2 FAP FGF10 FGF18 FGF23 FGFR4 FHIT FIP1L1 FOXC1 FRA2H FSHMD1A FSHR GATA3 GDF15
GH1 GHRL GJA1 GLS2 GMNN GRIN1 GRIN2B GZMB H2AX HAMP HCN1 HCN2 HDAC11 HGF HIF1A HMGA1 HMGA2 HMGB1 HMMR HMOX1 HNF1A ICAM1 IDH1 IFNG IGF1R
IGF2BP3 IGL IL12B IL17A IL1B IL2 IL23A IL3 IL4 INHBA ITGB1 JAZF1 JUN KAZALD1 KCNS3 KIT KLF4 KLF5 KLK7 KLRK1 KMT2A KRAS KRT13 KRT15 KRTAP24-1
LGALS1 LGALS7 LGALS9 LPA MAML2 MAP1LC3A MAP3K11 MAPK1 MAPK3 MARCO MARVELD2 MC1R MC4R MCM2 MDK MDM2 MEIS2 MEN1 MET MIB1 MIR155 MIR30A MITF MKI67 MLANA
MME MMP1 MMP14 MMP2 MMP9 MSH6 MSLN MT-ND4 MTAP MUC1 MYBPC3 MYC MYCN NANOG NAV3 NCOA3 NEAT1 NEDD8 NEK2 NES NF1 NF2 NFKB1 NKX2-1 NME1
NOP53 NOS2 NR0B1 NR1D1 NRP1 NTRK1 OGDH OGG1 PAX2 PAX6 PAX8 PCBD1 PCNA PDGFB PDGFRA PDGFRB PDIA6 PDS5B PECAM1 PELP1 PGR PHF1 PIK3CA PKD1 PLAG1
PLAUR PLD1 PLIN1 PLK1 PML POMC POT1 POU5F1 PPP2R2B PRDM16 PRF1 PROM2 PSMD10 PSMD6 PTEN PTGS2 PTPN1 PYCARD RACK1 RAF1 RARA RARB RASSF1 RBM39 REG1A
RET RMDN3 RNU2-1 RNU6-1 ROS1 RPL22 RUNX3 RYR3 S100A4 S100A7 S100A8 S100A9 SCGB3A1 SCGB3A2 SCHIP1 SCNN1D SERPINA1 SERPINB5 SET SIRT7 SLC16A4 SLC2A1 SLC35H1 SLC39A6 SLC43A2
SMC1A SOD1 SOX10 SP1 SPARC SPECC1 SPON1 SPTAN1 SREBF1 STAR STAT3 STAT5A STS SULT1E1 TBX1 TBX3 TBX5 TERF2 TERT TF TG TGFB1 TGFBR2 TGM2 TH
TIMP1 TIMP2 TJP1 TJP2 TLE1 TMPRSS2 TNF TNFRSF6B TNNC1 TOP2A TP53 TP53BP1 TP53INP1 TP63 TP73 TPD52 TRD TRG TRH TRPM8 TRPS1 TRPV6 TSC2 TSHR TSPY1
TYR VCAN VEGFA VIM WDR77 XIAP XRCC6 YWHAB YWHAE YWHAZ
